DNA-templated transcription
Sus scrofa, Gene Ontology annotations

The synthesis of an RNA transcript from a DNA template.

Identifier: GO:0006351
Synonyms: DNA-dependent transcription; transcription, DNA-dependent; transcription, DNA-templated
Parent terms: is a RNA biosynthetic process; part of gene expression
Child terms with annotated genes: promoter clearance during DNA-templated transcription (6); DNA-templated transcription initiation (148); DNA-templated transcription termination (29); DNA-templated transcription elongation (54); transcription by RNA polymerase I (25); transcription by RNA polymerase II (214); transcription by RNA polymerase III (36); mitochondrial transcription (10); mRNA transcription (31); snRNA transcription (15); rRNA transcription (11); tRNA transcription (6); piRNA transcription (1)
Aspect: biological process
Evidence codes: IEA electronic annotation

Genes annotated directly: involved in, IEA (286):
A0A287A468, A0A287AC28, A0A287BNZ4, A0A5G2QGE6, A0A8W4FE12, A0A8W4FPJ7, AR, ARID1A, ARID1B, ARID2, ARID3A, ARID3B, ARID3C, ARID4A, ARID4B, ARID5A, ARID5B, ATF1, BHLHE40, BHLHE41, CAMTA1, CAMTA2, CBFA2T2, CBFA2T3, CCNH,
CDC5L, CEBPA, CEBPB, CEBPD, CEBPE, CEBPG, CFP, COL4A2, CREB1, CREBBP, CREM, DIDO1, DMTF1, DNAJC2, E2F1, EDF1, EHF, ELF1, ELF2, ELF3, ELF4, ELF5, ELK3, ELK4, EP300,
ERF, ERFL, ERG, ESR2, ESRRA, ESRRB, ESRRG, ETS1, ETS2, ETV1, ETV2, ETV3, ETV4, ETV5, ETV6, ETV7, F1SBB9, FEV, FLI1, FUBP3, GABPA, GCM1, GCM2, GPBP1, GPBP1L1,
GTF2E1, GTF2E2, GTF2H1, GTF2H2C, GTF2I, GTF2IRD1, HELT, HES1, HES2, HES4, HES5, HES6, HES7, HEY1, HEY2, HEYL, HINFP, HIRA, HNF4A, HNF4G, HOXA9, HOXB9, HOXC9, HOXD3, HOXD9,
I3LDQ8, INO80, IRF2, IRF3, IRF4, IRF5, IRF6, IRF7, IRF8, IRF9, JARID2, KDM4A, KDM4B, KDM4C, KDM5A, KDM5B, KDM5C, KDM5D, LIN9, LOC100156985, LOC100620992, MEF2A, MEF2B, MEF2C, MEF2D,
MIDEAS, MIER1, MIER2, MIER3, MORF4L1, MORF4L2, MSL3, MTA1, MTA2, MTA3, MTF1, MYB, MYBL1, MYBL2, MYSM1, NCOR1, NCOR2, NFIA, NFIB, NFIC, NFIL3, NFIX, NFKBIZ, NFYA, NKX2-8,
NR1D1, NR1D2, NR1H2, NR1H3, NR1H4, NR1I2, NR1I3, NR2C1, NR2C2, NR2E1, NR2E3, NR2F1, NR2F2, NR2F6, NR3C1, NR3C2, NR4A1, NR4A2, NR4A3, NR5A2, NR6A1, PAX1, PAX2, PAX3, PAX4,
PAX5, PAX6, PAX7, PAX9, PGR, PHF3, POLR1A, POLR1B, POLR1C, POLR1D, POLR1E, POLR1F, POLR1H, POLR2A, POLR2B, POLR2C, POLR2E, POLR2F, POLR2G, POLR2H, POLR2I, POLR2J, POLR2K, POLR2L, POLR3A,
POLR3B, POLR3C, POLR3E, POLR3H, POLR3K, POLRMT, POU1F1, POU2AF1, POU2AF2, POU2AF3, POU2F1, POU2F2, POU2F3, POU3F1, POU3F2, POU3F3, POU3F4, POU4F1, POU4F2, POU4F3, POU5F1, POU6F1, POU6F2, PPARA, PPARD,
PROX1, PROX2, RARA, RARB, RARG, RBM15, RBM15B, RCOR1, RCOR2, RCOR3, RELA, RERE, RFX1, RFX2, RFX3, RFX4, RFX5, RFX6, RFX7, RFX8, RORA, RORB, RORC, RUNX1, RUNX1T1,
RUNX2, RUNX3, RXRA, RXRB, SCAI, SGF29, SIM1, SIM2, SMAD4, SNAPC4, SPDEF, SPI1, SPIB, SPIC, SPOCD1, SRF, TADA2A, TAF4, TAF4B, TCEA1, TCEA2, TCEA3, TCEANC, TCEANC2, TEAD4,
TERF1, TERF2, THAP1, THRB, TRERF1, XAB2, ZBTB7A, ZFPM1, ZFPM2, ZNF541, ZZZ3

Further genes annotated to more specific terms (222):
A0A286ZYL9, A0A286ZZK3, A0A287ARI6, A0A287B4W4, A0A287BPL9, A0A4X1STL2, A0A5G2QB68, A0A8D0P6A0, A0A8W4F929, A0A8W4F9T1, A0A8W4FA63, A0A8W4FAN2, A0A8W4FLZ6, AFF4, AICDA, ANG, APEX1, APOBEC1, APOBEC2, ARMC5, ARRB2, ASF1A, ASH2L, ATAD2, ATAD2B,
ATF2, ATF4, BDP1, BRD2, BRD3, BRD7, BRF1, BRF2, BTBD18, C5AR1, CAVIN1, CCNK, CDC73, CDK12, CDK7, CTCFL, CTR9, DDX21, DPY30, DR1, EAF1, EAF2, EDN1, EGR1, ELL,
ELL2, ELL3, ELOA, ELOB, ELOF1, ENY2, EPOP, ERCC2, ERCC3, EREG, ESR1, F1RF63, F1RF65, F1STP6, FAM170A, FAM47E, FOXE3, FOXO3, GLYR1, GTF2A1, GTF2A1L, GTF2A2, GTF2B, GTF2F1, GTF2F2,
GTF2H3, GTF2H4, GTF2H5, GTF3C1, GTF3C2, GTF3C3, GTF3C4, GTF3C5, GTF3C6, HEMK2, HIPK3, HLTF, ICE1, ICE2, INTS1, INTS10, INTS11, INTS12, INTS13, INTS14, INTS15, INTS2, INTS3, INTS4, INTS5,
INTS6, INTS7, INTS8, INTS9, KAT7, KMT2A, LDB1, LEO1, LHX1, LIPE, LOC100624836, MARS1, MAZ, MED1, MED16, MED4, MED8, MEN1, MRPL12, MTERF1, MTERF2, MYOCD, NCBP1, NCBP2, NCOA1,
NELFB, NELFCD, NELFE, PADI2, PAF1, PCF11, PCID2, PHF2, POLR1G, POLR2D, POLR2M, POLR3D, POLR3F, POLR3G, POLR3GL, PPP1R10, PPP2CA, PPP2R1A, PRDM4, PRMT3, RAD54L2, RBBP5, RBM14, RBX1, RPAP1,
RPAP2, RPRD1A, RPRD1B, RRN3, RSF1, SART3, SCAF8, SETD2, SETX, SLC25A33, SLC2A12, SMARCA4, SMARCA5, SMARCB1, SMARCD1, SNAPC1, SNAPC2, SNAPC3, SNAPC5, SPHK2, SPTY2D1, SSRP1, SSU72, STBD1, SUB1,
SUPT16H, SUPT3H, SUPT4H1, SUPT5H, SUPT6H, TAF10, TAF11, TAF12, TAF13, TAF1A, TAF1B, TAF1C, TAF2, TAF3, TAF5, TAF6, TAF6L, TAF7, TAF7L, TAF8, TAF9, TAF9B, TBP, TBPL2, TCOF1,
TEFM, TET1, TFAM, TFB1M, TFB2M, TFDP1, TOX4, TPST1, TRMT112, TTF1, TTF2, TWNK, USP15, USPL1, VDR, VPS72, WDR82, XRN2, ZBTB1, ZC3H8, ZNF768, ZNHIT1
